Organism: Rattus norvegicus
Source: Rat Genome Database disease ontology annotations
Evidence codes: ISO sequence orthology

Genes annotated directly (1):
- Emc1 (ER membrane protein complex subunit 1): ISO from OMIM; ISO from ClinVar PMID:25741868

Disease: cerebellar atrophy, visual impairment, and psychomotor retardation
A syndrome that is characterized by cerebellar atrophy, visual impairment and psychomotor retardation and that has material basis in homozygous mutation in the EMC1 gene on chromosome 1p36.
Identifier: DOID:0081276
Synonyms: CAVIPMR; EMC1-RELATED CONDITION; EMC1-RELATED DISORDER
Parent terms: is a autosomal recessive disease; is a syndrome; is a Vision Disorders; is a Psychomotor Disorders; is a primary cerebellar degeneration
